autoimmune uveitis
Xenopus tropicalis, Alliance of Genome Resources disease annotations

An autoimmune disease of eyes, ear, nose and throat that is located in the uvea.

Identifier: DOID:0040088
Parent terms: is a autoimmune disease of eyes, ear, nose and throat; is a uveitis
Evidence codes: IEA electronic annotation

Associated genes (4):
- cxcl2 (C-X-C motif chemokine ligand 2): implicated via orthology, IEA based on CXCL8 (Hsa)
- cxcl8a (C-X-C motif chemokine ligand 8a gene 1): implicated via orthology, IEA based on CXCL8 (Hsa)
- cxcl8a.2 (C-X-C motif chemokine ligand 8a gene 2): implicated via orthology, IEA based on CXCL8 (Hsa)
- cxcl8b.2 (C-X-C motif chemokine ligand 8b gene 2): implicated via orthology, IEA based on CXCL8 (Hsa)
